# resistance to chemicals: decreased ((-)-anisomycin)

Organism: Saccharomyces cerevisiae S288C
Source: Saccharomyces Genome Database phenotype annotations

Genes whose perturbation gives this phenotype (51):
- ARC18 (Arc18p): null, heterozygous diploid, systematic mutation set PMID:24360837
- ASC1 (40S ribosomal protein RACK1 ASC1): null, heterozygous diploid, systematic mutation set PMID:24360837; null, homozygous diploid, systematic mutation set PMID:24360837
- BRO1 (Bro1p): null, homozygous diploid, systematic mutation set PMID:24360837
- CDA2 (chitin deacetylase CDA2): null, heterozygous diploid, systematic mutation set PMID:24360837
- CDC12 (septin CDC12): null, heterozygous diploid, systematic mutation set PMID:24360837
- CDC39 (CCR4-NOT core subunit CDC39): null, heterozygous diploid, systematic mutation set PMID:24360837
- COQ11 (ubiquinone biosynthesis protein COQ11): null, heterozygous diploid, systematic mutation set PMID:24360837
- CTK1 (cyclin-dependent serine/threonine protein kinase CTK1): repressible, classical genetics, anisomycin inhibits translation already compromised by a mutant defective in coding fidelity PMID:17545469
- CUE3 (Cue3p): null, homozygous diploid, systematic mutation set PMID:24360837
- DOA1 (Doa1p): null, homozygous diploid, systematic mutation set PMID:24360837
- DOA4 (ubiquitin-specific protease DOA4): null, homozygous diploid, systematic mutation set PMID:24360837
- ECI1 (dodecenoyl-CoA isomerase): null, heterozygous diploid, systematic mutation set PMID:24360837
- EFT2 (elongation factor 2): reduction of function, classical genetics PMID:33355653
- EMA17 (Ema17p): null, homozygous diploid, systematic mutation set PMID:24360837
- GCD10 (tRNA 1-methyladenosine methyltransferase subunit GCD10): null, heterozygous diploid, systematic mutation set PMID:24360837
- GCN1 (Gcn1p): null, homozygous diploid, systematic mutation set PMID:24360837
- GCN20 (putative AAA family ATPase GCN20): null, homozygous diploid, systematic mutation set PMID:24360837
- HAL9 (Hal9p): null, homozygous diploid, systematic mutation set PMID:24360837
- HEL2 (E3 ubiquitin-protein ligase HEL2): null, heterozygous diploid, systematic mutation set PMID:24360837; null, homozygous diploid, systematic mutation set PMID:24360837; null, classical genetics PMID:28757607
- HXT12 (pseudo): null, homozygous diploid, systematic mutation set PMID:24360837
- JLP2 (Jlp2p): null, homozygous diploid, systematic mutation set PMID:24360837
- LSM4 (U6 snRNA complex subunit LSM4): null, heterozygous diploid, systematic mutation set PMID:24360837
- LTV1 (ribosome biogenesis protein LTV1): null, classical genetics PMID:15611164
- MBF1 (multiprotein-bridging factor 1): null, homozygous diploid, systematic mutation set PMID:24360837
- MED4 (Med4p): null, heterozygous diploid, systematic mutation set PMID:24360837
- MED7 (mediator complex subunit MED7): null, heterozygous diploid, systematic mutation set PMID:24360837
- MRPL35 (mitochondrial 54S ribosomal protein mL38 MRPL35): null, heterozygous diploid, systematic mutation set PMID:24360837
- MSH2 (mismatch repair ATPase MSH2): null, heterozygous diploid, systematic mutation set PMID:24360837
- NKP2 (Nkp2p): null, heterozygous diploid, systematic mutation set PMID:24360837
- PDR1 (drug-responsive transcription factor PDR1): null, heterozygous diploid, systematic mutation set PMID:24360837
- PTR2 (Ptr2p): null, homozygous diploid, systematic mutation set PMID:24360837
- RCM1 (rRNA (cytosine-C5-)-methyltransferase RCM1): null, classical genetics PMID:23913415
- REG1 (protein phosphatase regulator REG1): null, homozygous diploid, systematic mutation set PMID:24360837
- RKR1 (ubiquitin-protein ligase RKR1): null, heterozygous diploid, systematic mutation set PMID:24360837
- RPB4 (DNA-directed RNA polymerase II subunit RPB4): null, classical genetics PMID:21074047
- RPL10 (60S ribosomal protein uL16 RPL10): reduction of function, classical genetics PMID:18824477
- RPO31 (DNA-directed RNA polymerase III core subunit RPO31): null, heterozygous diploid, systematic mutation set PMID:24360837
- RPP1B (ribosomal protein P1 RPP1B): null, heterozygous diploid, systematic mutation set PMID:24360837
- RQC1 (Rqc1p): null, homozygous diploid, systematic mutation set PMID:24360837
- RQT4 (Rqt4p): null, heterozygous diploid, systematic mutation set PMID:24360837; null, homozygous diploid, systematic mutation set PMID:24360837; null, classical genetics PMID:28757607
- SLH1 (RNA helicase): null, heterozygous diploid, systematic mutation set PMID:24360837; null, homozygous diploid, systematic mutation set PMID:24360837; null, classical genetics PMID:28757607
- SNF7 (ESCRT-III subunit protein SNF7): null, heterozygous diploid, systematic mutation set PMID:24360837
- STM1 (Stm1p): null, classical genetics, minimal SD medium PMID:19666721
- TEF2 (translation elongation factor EF-1 alpha): null, heterozygous diploid, systematic mutation set PMID:24360837
- UBP2 (ubiquitin-specific protease UBP2): null, homozygous diploid, systematic mutation set PMID:24360837
- UBP6 (ubiquitin-specific protease UBP6): null, homozygous diploid, systematic mutation set PMID:24360837
- VMS1 (Vms1p): null, homozygous diploid, systematic mutation set PMID:24360837
- WHI2 (Whi2p): null, homozygous diploid, systematic mutation set PMID:24360837
- WSC3 (Wsc3p): null, heterozygous diploid, systematic mutation set PMID:24360837
- YAR1 (Yar1p): null, classical genetics PMID:15611164
- YDR048C: null, homozygous diploid, systematic mutation set PMID:24360837

Parent terms: is a resistance to chemicals: decreased
